Gene set: Human papillomavirus type 118 E1
Species: Homo sapiens
Database: Enrichr library Virus-Host PPI P-HIPSTer 2020
Set type: human proteins that interact, or are predicted to interact, with a virus or viral protein
Resource: http://phipster.org/

Genes (32):
- APP (amyloid beta precursor protein)
- ATM (ATM serine/threonine kinase)
- BRCA1 (BRCA1 DNA repair associated)
- CD8A (CD8 subunit alpha)
- ELAVL1 (ELAV like RNA binding protein 1)
- FN1 (fibronectin 1)
- GRB2 (growth factor receptor bound protein 2)
- MDM2 (MDM2 proto-oncogene)
- NPM1 (nucleophosmin 1)
- PFAS (phosphoribosylformylglycinamidine synthase)
- RAD23B (RAD23 nucleotide excision repair protein B)
- SFN (stratifin)
- SQSTM1 (sequestosome 1)
- SRC (SRC proto-oncogene, non-receptor tyrosine kinase)
- STAT1 (signal transducer and activator of transcription 1)
- STAT3 (signal transducer and activator of transcription 3)
- SUMO1 (small ubiquitin like modifier 1)
- TAP2 (transporter 2, ATP binding cassette subfamily B member)
- TARS1 (threonyl-tRNA synthetase 1)
- TERF1 (telomeric repeat binding factor 1)
- TERF2 (telomeric repeat binding factor 2)
- TK1 (thymidine kinase 1)
- TP53 (tumor protein p53)
- TRIM28 (tripartite motif containing 28)
- VCAM1 (vascular cell adhesion molecule 1)
- VCP (valosin containing protein)
- YWHAB (tyrosine 3-monooxygenase/tryptophan 5-monooxygenase activation protein beta)
- YWHAE (tyrosine 3-monooxygenase/tryptophan 5-monooxygenase activation protein epsilon)
- YWHAG (tyrosine 3-monooxygenase/tryptophan 5-monooxygenase activation protein gamma)
- YWHAH (tyrosine 3-monooxygenase/tryptophan 5-monooxygenase activation protein eta)
- YWHAQ (tyrosine 3-monooxygenase/tryptophan 5-monooxygenase activation protein theta)
- YWHAZ (tyrosine 3-monooxygenase/tryptophan 5-monooxygenase activation protein zeta)
